Gene list: polymeric cytoskeletal fiber (GO:0099513)
Species: Saccharomyces cerevisiae
Database: YeastEnrichr library GO Cellular Component 2018
Set type: genes annotated to a Gene Ontology cellular component

Genes (28):
KIP1, TUB1, KAR3, AIP1, VRP1, TWF1, IPL1, ASE1, SMY1, BNI1, CIN8, SAC6, CAP1, KIP2, KIP3, TUB3, ABP140, BIR1, TUB2, TUB4, BIM1, IRC15, LAS17, TPM2, ACT1,
CAP2, FIN1, MHP1
